Organism: Drosophila melanogaster
Source: Alliance of Genome Resources disease annotations
Evidence codes: IEA electronic annotation

Associated genes (1):
- unc-119 (unc-119): implicated via orthology, IEA based on UNC119 (Hsa)

Disease: cone-rod dystrophy 24
A cone-rod dystrophy that is characterized by night blindness, defective color vision, and reduced visual acuity and that has material basis in heterozygous mutation in the UNC119 gene on chromosome 17q11.
Identifier: DOID:0081449
Synonyms: CORD24
Parent terms: is a cone-rod dystrophy; is a autosomal dominant disease
